Transcription factor: PPARA (peroxisome proliferator activated receptor alpha)
Species: Homo sapiens
Database: ChEA3 tissue library, skin
Content: genes co-expressed with the factor in samples of this tissue

Co-expressed genes (300):
SCUBE1, TRIM72, SULT1A1, CTC1, HMGN1P14, PCNX2, PCDHB1, PPM1N, LRRC37A, LLNLF-187D8.1, CACNA1A, EMX2, CDKL1, RPS2P45, TRIM41, RP4-569D19.5, HTATSF1P1, SLC60A2P1, RPS3AP46, DPP6, HES7, CACNA1E, SLC25A48, GDPGP1, PDE11A,
ZNF66, ZNF333, MYO3B, MMACHC, EFR3B, RP5-994D16.11, CD3G, SENP2, GBP1P1, FBXL17, GPR35, LRRC4C, AMER3, KLLN, GCM1, DOK2, HINT3, SHOX, RP11-93O17.2, PAK5, BCDIN3D, LMO3, CELF5, PGBD4, PTGIR,
SUZ12P1, ADRB1, PPIL6, CNR2, MIA2, USF1, NIFKP4, NOL4, CELF4, ZNF268, MTHFD2P1, GPR85, SFI1, MIR9-1HG, RPGRIP1, OPRK1, RNASEH2B, KLHL30, ARHGAP44, GPLD1, HNF1B, CFAP157, C16orf54, TMC5, SPATA4,
PDGFA, GNPTAB, PCSK6, ALG14, FOXB1, FAM110D, AC091493.1, U2AF1L4, RP11-350G24.2, AFMID, ZSWIM1, MS4A10, IDO2, CSF2RA, ZNF688, RP11-113I24.1, SYT12, TBR1, UBTFL9, SLC26A4, FGF8, SERAC1, CNDP1, AC008686.1, SYCP3,
ANKRD13D, ZNF286B, DCUN1D3, RP5-928E24.4, ELAVL3, ARID3A, SIX3, LYPD4, BTBD7P1, HIF3A, RHD, ANKS4B, ZNF578, CRB1, RP11-820K3.2, CNKSR2, RP11-43P5.1, ADNP, MYOG, ABC7-42418200C9.1, CHST5, SIAE, ZNF414, STAG2, MON1B,
RSRC1, PIGX, CAMK2B, PLCE1, FGF18, RP11-451G4.2, ZNF652, CTD-2062F14.2, RP1-34L19.1, ZC2HC1C, RP11-703I16.3, EEF1DP6, H2BC26, RP11-473P24.2, PEAK3, MARVELD3, FSCN1P1, ZNF320, PPIAL4G, RSKR, RP11-214K3.25, ZNF397, DAW1, ZNF70, CCNC,
DNASE1, PCDH17, SLC2A4, CACNA1D, KCNJ3, RP11-473E1.1, RP5-837O21.8, PAK3, TRIM60P11Y, RP11-56L13.6, RP11-183E24.1, RP4-562D20.2, CYP3A137P, RP11-269M20.2, RP4-608O15.4, RP11-363E6.1, KCNJ15, RP11-507A3.1, TSPY14P, RBMY1KP, AL133475.1, KIAA1210, WI2-2221J1.1, MRPS18BP1, RP11-483E23.10,
AC137675.1, IGLVIV-53, RP11-284H12.1, USP9YP18, LLNLF-191E4.2, AC009892.2, RP11-27G13.5, MTND3P20, RP11-317O24.3, USP9YP12, AC005176.3, RP11-429G17.2, KRTAP9-10P, RP11-483E23.5, USP9YP6, RP11-5K16.3, IGKV3-34, AC017019.1, RP1-207H1.2, USP9YP35, TSPY23P, AC007967.2, UBDP1, RP11-1118M6.2, RP11-192I24.1,
GNG5P1, AC097463.2, RP11-677O4.5, IGLVI-42, IGLV3-31, IGHVIII-25-1, RP1-81D8.6, XXBAC-B33L19.10, AC137527.2, AC098784.1, RP11-139F9.1, TRAPPC2P8, RAB9AP5, CH17-223I5.10, RP11-598G2.1, RP11-536C10.15, RP11-373F14.1, RP11-651H2.1, IGHVIII-5-1, IGHV3-50, RP11-475F14.1, MTND5P22, RP11-272G22.1, USP9YP33, RPS28P1,
TRDJ1, RP11-726G23.8, IGHVIII-67-3, IGHD2OR15-2A, IGHD2OR15-2B, RP11-373F14.2, IGHVIII-26-1, TSPY24P, SLC25A1P2, RP4-655C5.7, RP1-37N7.7, IGHVIII-67-2, IL1RAPL1, USP9YP16, ELOCP12, ELOCP6, RP11-536C10.22, KRT18P53, RP11-144A16.5, RP3-468B3.4, AC010518.2, KB-1582A10.2, ELOCP10, ELOCP34, SLC29A4,
RP11-413N13.1, AL135842.1, LL22NC03-102D1.16, AC010154.2, LA16C-60G3.5, TSPY16P, IGHVII-65-1, RP5-1114G22.1, RP11-5C23.4, IGHVII-53-1, NUP210P2, AC006445.1, CTD-3216D2.4, REXO1L9P, RP11-296L20.1, DNAJC19P2, MRPS16P3, RP11-586K12.5, ELOCP9, RP11-76H14.5, GU182353.5, AL049872.1, IGHD3OR15-3A, IGHD3OR15-3B, GU182338.2,
RP11-468N14.8, RP11-586K12.7, CTD-2057D4.2, RP11-529J17.5, GU182352.6, AC010518.3, IGHVII-67-1, AC008641.1, TRIM60P10Y, RP11-1437A8.2, YWHAEP2, AC126407.1, PNPLA4P1, RP11-144A16.4, RP11-395E19.5, NMTRS-TGA3-1, AC005042.1, AC006499.9, AC008622.1, AC009121.1, AC011380.1, AC012363.1, AC016734.1, AC018902.1, AC022210.1
